Organism: Homo sapiens
Source: ChEA3 tissue library, ovary
Content: genes co-expressed with the factor in samples of this tissue

Co-expressed genes (300):
SKIDA1, NKD2, CSF2RBP1, ZNF652, BTF3P4, SPN, SSX5, CAMK4, ALDH7A1P2, GGN, ANOS2P, CHRM2, IGHVIV-44-1, TIRAP, ABCB5, ETV4, PF4, NUS1P1, RBM33, GDF1, GZMM, DLGAP3, ZBTB12BP, HLX, CCDC32,
LIMD2, SLC25A2, RPL7L1P4, BAZ2A, KXD1, MNT, GRAP2, NLRP1, LAMTOR5, NOS1, CSNK1G1, CACNA1H, RP11-29H23.6, CHRNB1, MANF, SLC25A42, JAKMIP3, ESS2, SHFL, POM121, AXIN1, GSE1, KCNC4, CH17-38B12.4, NR2F2,
CD68, TBC1D26, CD99P1, TNFRSF4, ZNF462, ERF, LDB3, LRRC74B, KRT72, KIFC1, RP11-106M3.2, MMP9, MPEG1, MTND5P15, TNFRSF21, PAX4, H2BP1, KCNJ10, IZUMO4, NFATC1, RP11-404F10.5, IGHA1, RMND5B, ZNF446, RP11-12J10.3,
CREB5, BCL11B, TMEM121, HBZP1, TNIP3, IGLV1-51, RNF175, SLC22A20P, IRF2, DUSP22, AC009518.3, RP11-512N21.1, PRKD2, CTC-281F24.5, CCDC160, ADGRG5, PPEF1, SEPTIN5, CTD-2666L21.3, ADRA2A, AP002414.1, FAM86C1P, PLCB2, TMEM79, H2BP2,
CSMD1, HBA2, RP11-638L3.2, SDHAP2, TIFAB, CD22, EDARADD, CD72, TSSK6, NHSL2, ZNF346, TRAC, SEPTIN3, DCAKD, PRR12, GRIA3, TBX4, CTBP1, NLRC3, PSMB10, HBA1, RPS28, USP26, IGLV10-67, RUNDC3B,
LDLRAD4, ABHD15, SYT2, RP11-146F11.2, FCMR, ZBTB45, NALF2, CARMIL2, POM121C, CXCR5, PSMD10P3, NUTF2P3, PSKH1, AGAP2, GHRL, CRTC2, FIZ1, PTAFR, RNASE10, SLC35B3, PIM3, DEGS2, SYCE1, VEGFB, CD37,
CLN6, CHMP4B, HINT3, IRF8, GFI1, POMT1, DND1P1, GGA2, NSUN5P2, FERMT3, ZMIZ2, TIGIT, DHFR2, CIB2, TRBC1, TP53I11, DYRK1A, ERMARD, PPP1R26P1, OR52K3P, GNG13, EXOC3L4, UBALD2, CAPN13, RP11-90P16.1,
TPRG1L, RHOBTB2, TMC8, INSYN2A, PVALEF, SLC2A11, CH507-9B2.5, C1QL2, SELPLG, HIVEP3, EHD2, SNHG32, CBX6, KLHL26, IL32, AC114755.7, RPL26P34, RP1-130L23.1, PTPN1, ELAVL3, MIB2, CMTM8, CTD-3214H19.4, FBXL15, DGKQ,
SLC41A3, PTGDS, STAT5A, RPL10P3, CCDC28B, BNC2, CTA-150C2.20, RNF7, NR1D1, LILRA4, CD7, RNF166, CAPN12, NTMT1, ESCO1, CACNA2D2, MRPL55, GOLGA2P11, ARHGEF7, SLC4A11, TRPS1, RAB11B, BEX5, RAB3C, PRR5-ARHGAP8,
RP11-113I24.1, TMEM179B, MGRN1, RPL10AP2, TMEM175, NCOR2, PRKCB, RP11-328L11.1, POM121L9P, DGKA, RP11-188C12.2, WDR90, NAPSB, OR1AB1P, EVI2B, OSR2, IGLL5, TBC1D22A, SLC66A2, AC091813.2, GAK, RP11-719L21.1, SEPTIN1, RP11-582E3.5, RP11-563H6.1,
RPS23P8, RELB, NR4A2, MLYCD, NPEPL1, ARHGAP45, CTD-2510F5.6, RPL23AP57, SYS1, AC079150.2, LFNG, SIAE, RAC2, LGALS9, ACTG2, POU2AF3, PHOSPHO1, RRAGC, STAG3L3, SOX15, ICOSLG, EXD3, GUCY2D, FBXW4, TNFRSF25,
XAGE2, RP11-356M20.2, HRK, RP11-74C1.2, ZSWIM1, RP1-22N22.1, ARHGEF26, GAS2L1, SIRT7, IMP3, CIMIP2A, RP11-126D17.1, COL8A1, BUD31, GMPSP1, JDP2, TMEM35A, RNASEH2C, CH25H, RUBCN, ARL8A, RPS6P7, STK33P1, GRIP2, PIK3R6

Transcription factor: MAX (MYC associated transcriptional regulator X)
